# PMC7060480-CAS-111-881-s005.docx-0-Table S2 Expression Levels Of Up-Regulated Genes By TRIM44 Based On The Integrated Results Of Microarray Data Fold Change

Organism: Homo sapiens
Source: Enrichr library Rummagene signatures
Set type: gene sets mined from supplementary tables of open-access papers
Resource: https://rummagene.com/

Labelled up (16):
AVIL, CA5A, CCDC88C, FCGR2A, FCGR2B, FCGR2C, GRK5, IFFO2, LPCAT2, MEIS3, MEIS3P1, MEIS3P2, ODAD4, RANBP6, TLL2, ZFP92

Study: PMC7060480
